# dorsal convergence

Organism: Danio rerio
Source: FishEnrichr library Phenotype GeneRIF
Set type: genes linked to the term through PubMed papers that mention both

Genes (11):
lpp vangl2 vegfc s1pr2 gna13b gata2b map1b cxcl12a cxcr4b 192346 scrib
